Disease: Adult Krabbe disease
Species: Homo sapiens
Database: Orphanet rare diseases and associated genes
Identifier: ORPHA:206448
Parent terms: is a Krabbe disease; is a Cerebral lipidosis with dementia

Associated genes (1):
- GALC (galactosylceramidase): disease-causing germline mutation(s), PMID:20301416 PMID:23319190
